regulation of multicellular organism growth
Arabidopsis thaliana, Gene Ontology annotations

Any process that modulates the frequency, rate or extent of growth of the body of an organism so that it reaches its usual body size.

Identifier: GO:0040014
Synonyms: regulation of body growth; regulation of body size
Parent terms: is a regulation of developmental growth; is a regulation of multicellular organismal process
Regulates: regulates multicellular organism growth
Child terms with annotated genes: negative regulation of multicellular organism growth (1)
Aspect: biological process
Evidence codes: IMP mutant phenotype

Genes annotated directly (2):
- DEK1 (calpain-type cysteine protease family): acts upstream of or within, IMP PMID:18952779
- TCTP (translationally controlled tumor protein): acts upstream of or within, IMP PMID:20736351

Further genes annotated to more specific terms (1):
NIK1
